# condensed chromosome outer kinetochore

Organism: Homo sapiens
Source: Harmonizome dataset GO Cellular Component Annotations 2015
Set type: cellular component

The region of a condensed chromosome kinetochore most external to centromeric DNA; this outer region mediates kinetochore-microtubule interactions. (Gene Ontology, GO_0000940)

Genes (13):
- BUB1 (BUB1 mitotic checkpoint serine/threonine kinase)
- BUB1B (BUB1 mitotic checkpoint serine/threonine kinase B)
- CCNB1 (cyclin B1)
- CENPE (centromere protein E)
- CENPF (centromere protein F)
- CREBBP (CREB binding lysine acetyltransferase)
- NDC80 (NDC80 kinetochore complex component)
- NUP133 (nucleoporin 133)
- PLK1 (polo like kinase 1)
- SKA1 (spindle and kinetochore associated complex subunit 1)
- SKA2 (spindle and kinetochore associated complex subunit 2)
- SKA3 (spindle and kinetochore associated complex subunit 3)
- SPDL1 (spindle apparatus coiled-coil protein 1)

Link: http://amigo.geneontology.org/amigo/term/GO:0000940
